GO term: regulation of Toll signaling pathway
Species: Bos taurus
Database: Gene Ontology annotations
Description: Any process that modulates the frequency, rate or extent of the Tl signaling pathway.
Identifier: GO:0008592
Synonyms: regulation of Tl signaling pathway; regulation of Tl signalling pathway; regulation of Toll signalling pathway
Parent terms: is a regulation of signal transduction
Regulates: regulates Toll signaling pathway
Child terms with annotated genes: negative regulation of Toll signaling pathway (1)
Aspect: biological process
Evidence codes: IEA electronic annotation

Genes annotated directly (3):
- PELI2 (pellino E3 ubiquitin protein ligase family member 2): involved in, IEA
- PELI1 (pellino E3 ubiquitin protein ligase 1): involved in, IEA
- PELI3 (pellino E3 ubiquitin protein ligase family member 3): involved in, IEA

Further genes annotated to more specific terms (1):
SIGIRR
